Gene set: PMC6610456 F1
Species: Homo sapiens
Database: Enrichr library PFOCR Pathways 2023
Study: PMC6610456
Set type: genes read from a pathway figure of a published paper
Resource: https://pfocr.wikipathways.org/

Genes (10):
ARID5A, EBP, EGFR, IL17RC, TRAF2, TRAF3, TRAF4, TRAF5, TRAF6, USP25
